# developmental and epileptic encephalopathy 107

Organism: Mus musculus
Source: Alliance of Genome Resources disease annotations
Evidence codes: IEA electronic annotation

A developmental and epileptic encephalopathy characterized by onset of seizures in the first months of life, severe global developmental delay, profound intellectual disability, progressive microcephaly, and hypotonia that has material basis in homozygous mutation in the NAPB gene on chromosome 20p11.

Associated genes (1):
- Napb (N-ethylmaleimide sensitive fusion protein attachment protein beta): implicated via orthology, IEA based on NAPB (Hsa)

Identifier: DOID:0070393
Synonyms: DEE107; early infantile epileptic encephalopathy 107; NAPB-RELATED CONDITION
Parent terms: is a autosomal recessive disease; is a developmental and epileptic encephalopathy
